Disease: External genital hypoplasia
Species: Homo sapiens
Database: DisGeNET, all sources
UMLS: C1855333
Class: Finding

Score 0.3 or more (1):
EIF2S3

Score 0.1 to 0.3 (28):
- ALOX12B (arachidonate 12-lipoxygenase, 12R type)
- BBS2 (Bardet-Biedl syndrome 2)
- BBS4 (Bardet-Biedl syndrome 4)
- MEGF8 (multiple EGF like domains 8)
- SMAD4 (SMAD family member 4)
- PEX1 (peroxisomal biogenesis factor 1)
- PEX6 (peroxisomal biogenesis factor 6)
- RAD51C (RAD51 paralog C)
- MKKS (MKKS centrosomal shuttling protein)
- DPM2 (dolichyl-phosphate mannosyltransferase subunit 2, regulatory)
- PTDSS1 (phosphatidylserine synthase 1)
- SDCCAG8 (SHH signaling and ciliogenesis regulator SDCCAG8)
- IFT27 (intraflagellar transport 27)
- RAB3GAP1 (RAB3 GTPase activating protein catalytic subunit 1)
- PHGDH (phosphoglycerate dehydrogenase)
- BBS9 (Bardet-Biedl syndrome 9)
- PSAT1 (phosphoserine aminotransferase 1)
- RAB23 (RAB23, member RAS oncogene family)
- INPP5K (inositol polyphosphate-5-phosphatase K)
- LZTFL1 (leucine zipper transcription factor like 1)
- MKS1 (MKS transition zone complex subunit 1)
- BBS7 (Bardet-Biedl syndrome 7)
- ARID1B (AT-rich interaction domain 1B)
- ALOXE3 (arachidonate epidermal lipoxygenase 3)
- SIL1 (SIL1 nucleotide exchange factor)
- ARL6 (ARF like GTPase 6)
- BBS5 (Bardet-Biedl syndrome 5)
- EBF3 (EBF transcription factor 3)
